Organism: Macaca mulatta
Source: Gene Ontology annotations
Aspect: biological process
Evidence codes: IEA electronic annotation

Genes annotated directly (1):
- TEFM: involved in, IEA

GO term: transcription elongation by mitochondrial RNA polymerase
The extension of an RNA molecule after transcription initiation and promoter clearance at mitochondrial promoter by the addition of ribonucleotides catalyzed by a mitchondrial RNA polymerase.
Identifier: GO:0006392
Synonyms: RNA elongation from mitochondrial promoter; transcription elongation from mitochondrial promoter
Parent terms: is a mitochondrial RNA metabolic process; is a DNA-templated transcription elongation; part of mitochondrial transcription
